GO term: cAMP response element binding
Species: Danio rerio
Database: Gene Ontology annotations
Description: Binding to a cyclic AMP response element (CRE), a short palindrome-containing sequence found in the promoters of genes whose expression is regulated in response to cyclic AMP.
Identifier: GO:0035497
Synonyms: cAMP-responsive element binding; CRE binding; cyclic AMP response element binding; cyclic-AMP response element binding; cyclic-AMP-responsive element binding
Parent terms: is a RNA polymerase II cis-regulatory region sequence-specific DNA binding
Aspect: molecular function
Evidence codes: IBA biological aspect of ancestor

Genes annotated directly: enables, IBA (5):
- creb1b (cAMP responsive element binding protein 1b)
- creb3l1 (cAMP responsive element binding protein 3 like 1)
- creb3l2 (cAMP responsive element binding protein 3 like 2)
- creb5a (cAMP responsive element binding protein 5a)
- crema (cAMP responsive element modulator a)
